Disease: Abnormality of the intestine
Species: Homo sapiens
Database: DisGeNET, all sources
UMLS: C4316788
Class: Finding

Score 0.3 or more (2):
- CTLA4 (cytotoxic T-lymphocyte associated protein 4)
- CDCA7 (cell division cycle associated 7)

Score 0.1 to 0.3 (17):
- RERE (arginine-glutamic acid dipeptide repeats)
- AP1S1 (adaptor related protein complex 1 subunit sigma 1)
- COL3A1 (collagen type III alpha 1 chain)
- CD55 (CD55 molecule (Cromer blood group))
- GABRD (gamma-aminobutyric acid type A receptor subunit delta)
- MNX1 (motor neuron and pancreas homeobox 1)
- IL2RB (interleukin 2 receptor subunit beta)
- RET (ret proto-oncogene)
- SKI (SKI proto-oncogene)
- SLC30A2 (solute carrier family 30 member 2)
- KCNAB2 (potassium voltage-gated channel subfamily A regulatory beta subunit 2)
- ITGA8 (integrin subunit alpha 8)
- FGF20 (fibroblast growth factor 20)
- PRDM16 (PR/SET domain 16)
- GREB1L (GREB1 like retinoic acid receptor coactivator)
- ITCH (itchy E3 ubiquitin protein ligase)
- TMPRSS6 (transmembrane serine protease 6)
